fructuronate reductase activity
Escherichia coli K-12, Gene Ontology annotations

Catalysis of the reaction: D-mannonate + NAD+ = D-fructuronate + H+ + NADH.

Identifier: GO:0008866
Parent terms: is a oxidoreductase activity, acting on the CH-OH group of donors, NAD or NADP as acceptor
Aspect: molecular function
Evidence codes: IBA biological aspect of ancestor; IEA electronic annotation; IMP mutant phenotype

Genes annotated directly (1):
- uxuB (D-mannonate oxidoreductase): enables, IMP PMID:6997264; IEA; IBA
